CLOCK (clock circadian regulator)
Homo sapiens, ChEA3 tissue library, brain

Content: genes co-expressed with the factor in samples of this tissue

Co-expressed genes (300):
LNX1, VPS13C, SCN1A, MAP2, RIF1, MYCBP2, GRIA2, NRXN1, ADGRB3, ATXN1, AKAP11, TMOD2, DST, LRP1B, NEGR1, PCDH9, ZNF483, ANK2, FUT9, ATP2B1, SORL1, APC, CDKL5, ARHGEF12, MYO5A,
REPS2, DLG2, UBR3, GUCY1A2, AKT3, CACNB4, SPTBN1, LRRC7, SEPTIN7, SLC8A1, SCN2A, PTPN4, TAOK1, HERC1, SAMD12, GRIA3, NALCN, TNIK, ARAP2, STXBP5, CADM2, PPP1R9A, BLTP1, PJA2, KCNMA1,
GRIN2A, KCTD16, PLCB1, BMPR2, MRTFB, HIVEP2, PSD3, STXBP5L, ARHGAP20, VPS13D, TNR, CLASP2, ARHGAP21, SLC4A10, RIMS1, EPS15, SPRED1, NCKAP1, NR3C1, RP11-231C18.3, PDE4DIP, LMBRD2, KCNV1, CAMSAP2, FRMPD4,
GABRB2, GABRA2, PEG3, LSAMP, DGKI, WDFY3, PIK3R1, NF1, FRRS1L, SYNE1, SLC24A2, MACF1, PTPRT, UNC80, RORB, TRHDE, GABRA4, MCTP1, BIRC6, GRIN2B, RAPGEF2, SMARCA2, GRM5, RGS7BP, ARHGAP5,
SYT16, CHL1, NDUFS1, KCNQ3, ZYG11B, PLPPR4, RABGAP1L, TTC14, DNAJB14, MAP3K5, NECAB1, MEF2C, OXR1, FAM169A, FBXW7, KCNQ5, RALGAPA1, ARFGEF3, RGPD6, ST8SIA3, UHMK1, RORA, RB1CC1, RYR2, SECISBP2L,
LONRF2, CREG2, PEX5L, TACC1, NBEA, MBNL2, DMXL2, KPNA5, CNTN1, TTLL7, GDA, ATRNL1, GLS, MYO9A, DCLK1, KCNA2, PDP1, DOK6, PURA, PPM1A, CCDC88A, NTRK3, NEDD4, PRKCB, LRRK2,
ADAM22, PRKACB, SLC7A14, DPY19L2P1, SCN8A, CSRNP3, PTPN11, CPEB4, PRKCA, ATP13A4, NFAT5, DOCK9, CSMD3, KCNH5, SGIP1, TRIM23, DNM3, LDLRAD4, SLC16A7, ZBTB38, RAP2A, IL6ST, KCNH1, SHC3, BLOC1S6,
TRIM2, ERICH3, IPCEF1, ROCK2, ATP8A1, RUFY3, ARHGEF9, BTBD8, ANKRD36BP2, UNC13C, SPARCL1, ADGRL3, ZDHHC23, KCNB1, ATP6V1C1, SLC1A2, CCDC39, CALM1, EPHA6, SV2B, SUB1, ZNF25, ABCC9, DLG1, RTN4,
LYST, TMEM132B, PCDH7, KIF3A, NR1D2, ERBIN, VPS13A, SORBS1, HCN1, DMD, CHD9, NR3C2, PCLO, ATP6V1A, CPEB2, CYLD, ARHGAP26, SRPK2, LRRTM2, TMEM45A, MAN1A2, NRSN1, PREPL, FRY, GRIA4,
NRCAM, ANKRD12, RASGRF2, MCF2L2, FTO, SACS, UBE3A, GABRG1, LMO3, ZMYM2, KIF5C, BRAF, GPD2, SMG1P3, DENND11, NAV3, GPR155, SULT1B1, ITPR1, HECTD1, HECW2, CELF2, OPA1, AP000769.1, HIPK3,
KCNS2, CLIP4, ACSL3, RLIM, DOCK3, PPP1R12A, HLF, ABCA5, NEBL, RAPGEF5, PRKAR1A, FMN1, MAPK1, EXOC1, FAM241A, EXOC6B, HOMER1, ATP9A, PIK3CA, PNMA2, SERINC3, LNPEP, C11orf87, RAB27B, KCNC2,
VCPIP1, CACNA1E, ADD3, EFR3A, RPAP2, PCM1, KALRN, GOLGB1, AK5, DOCK4, PPFIA2, SNX13, CSMD1, ASH1L, LPGAT1, GABRA1, PPP3CA, SMG1, EIF4A2, MAPK10, GRIK2, LRRTM3, DDX6, CPLANE1, RANBP3L
